18716133-TableS1
Homo sapiens, Harmonizome dataset GeneSigDB Published Gene Signatures

Study: PMID:18716133
Link: http://genesigdb.org/genesigdb/signaturedetail.jsp?signatureId=18716133-TableS1
Set type: PubMedID
Association: gene-PubMedID associations by PubMedID of publication reporting gene signature
Measurement: association by data aggregation

Genes (62):
- GPSM1 (G protein signaling modulator 1)
- TMEM163 (transmembrane protein 163)
- DAPK1 (death associated protein kinase 1)
- GOLGA8A (golgin A8 family member A)
- SOCS2 (suppressor of cytokine signaling 2)
- MELTF (melanotransferrin)
- MARVELD1 (MARVEL domain containing 1)
- TCF4 (transcription factor 4)
- PHGDH (phosphoglycerate dehydrogenase)
- MSI2 (musashi RNA binding protein 2)
- ACP6 (acid phosphatase 6, lysophosphatidic)
- CIBAR1P1 (CIBAR1 pseudogene 1)
- SYNJ2 (synaptojanin 2)
- TMEM273 (transmembrane protein 273)
- ARMCX1 (armadillo repeat containing X-linked 1)
- COL6A1 (collagen type VI alpha 1 chain)
- MRC1 (mannose receptor C-type 1)
- RAB34 (RAB34, member RAS oncogene family)
- CIBAR1 (CBY1 interacting BAR domain containing 1)
- HBG2 (hemoglobin subunit gamma 2)
- RAB13 (RAB13, member RAS oncogene family)
- TMEM131L (transmembrane 131 like)
- MXRA7 (matrix remodeling associated 7)
- HOPX (HOP homeobox)
- PRTFDC1 (phosphoribosyl transferase domain containing 1)
- ADGRG1 (adhesion G protein-coupled receptor G1)
- RPL35A (ribosomal protein L35a)
- COL24A1 (collagen type XXIV alpha 1 chain)
- LAPTM4B (lysosomal protein transmembrane 4 beta)
- TCEAL9 (transcription elongation factor A like 9)
- LIMS3 (LIM zinc finger domain containing 3)
- FHL1 (four and a half LIM domains 1)
- ABI2 (abl interactor 2)
- SHANK3 (SH3 and multiple ankyrin repeat domains 3)
- MYO5C (myosin VC)
- TESC (tescalcin)
- MIR155 (microRNA 155)
- ZBTB8A (zinc finger and BTB domain containing 8A)
- ATP8B2 (ATPase phospholipid transporting 8B2)
- DOCK1 (dedicator of cytokinesis 1)
- AIF1L (allograft inflammatory factor 1 like)
- FAM30A (family with sequence similarity 30 member A)
- TM4SF1 (transmembrane 4 L six family member 1)
- BEX3 (brain expressed X-linked 3)
- MAST4 (microtubule associated serine/threonine kinase family member 4)
- NPL (N-acetylneuraminate pyruvate lyase)
- LGALS3 (galectin 3)
- BCL11A (BCL11 transcription factor A)
- CD109 (CD109 molecule)
- SCD (stearoyl-CoA desaturase)
- MAP1A (microtubule associated protein 1A)
- SLC25A37 (solute carrier family 25 member 37)
- IL2RA (interleukin 2 receptor subunit alpha)
- SPARC (secreted protein acidic and cysteine rich)
- GUCY1A1 (guanylate cyclase 1 soluble subunit alpha 1)
- IL23A (interleukin 23 subunit alpha)
- RUNX1 (RUNX family transcription factor 1)
- BCAT1 (branched chain amino acid transaminase 1)
- NPDC1 (neural proliferation, differentiation and control 1)
- SCHIP1 (schwannomin interacting protein 1)
- H2AC7 (H2A clustered histone 7)
- TSC22D1 (TSC22 domain family member 1)
